adenosine receptor binding
Sus scrofa, Gene Ontology annotations

Binding to an adenosine receptor.

Identifier: GO:0031685
Parent terms: is a G protein-coupled receptor binding
Child terms with annotated genes: A1 adenosine receptor binding (2)
Aspect: molecular function
Evidence codes: IEA electronic annotation; ISS sequence or structural similarity

Genes annotated directly (2):
- ADA2 (adenosine deaminase 2): enables, IEA; ISS
- USP4 (ubiquitin specific peptidase 4): enables, IEA

Further genes annotated to more specific terms (2):
P2RY1, P2RY2
